Organism: Homo sapiens
Source: ChEA3 tissue library, osteoblast
Content: genes co-expressed with the factor in samples of this tissue

Co-expressed genes (300):
MARF1 KLHL27 ZNF84 SOS1 SH3BP5 YTHDF3 GCC2 KMT2E BICRAL UBXN2B MMAA TMEM260 ZNF329 RCOR3 ZNF135 LRP11 ARB2A RAD17 BRAF TUBE1 AKAP11 AGGF1 RAB2B DMTF1 FBXO11
BBS10 TAB3 GPBP1L1 BRD10 ZFP90 AC074141.3 DCTN4 RNF170 ZFYVE9 KRIT1 NAPEPLD SLC25A36 ZKSCAN1 CLCN3 GPR135 ZC2HC1A SH3YL1 BCLAF3 TTC13 TMED10 SIK3 ZNF248 NFAT5 ZFP37 RALGAPB
XPOT TMEM131 ALG13 ZXDB PPP4R3B CGGBP1 BMI1 FCHSD2 CCDC191 TM9SF2 PDCD6IP FYRD1 ATF6 PREPL RP11-30L15.4 SKIL PRDM16 AFTPH ZFP62 SEL1L ANKRD12 SPIN3 CEP290 RNPC3 LMLN
FEM1B SP1 ZNF841 SDAD1P1 ATF7 ZBTB1 TBC1D19 C1GALT1 SENP6 TTC14 RNF139 ARHGAP32 PSEN1 DCAF5 CTSO KIAA0753 CCDC80 LATS1 ZNF518A TRIP11 ZNF605 URI1 ZBTB11 IFT80 KIF3A
ZKSCAN8 EFR3A CLIP1 GOLM2 AC005517.3 PPM1A KCNMA1 KLHDC1 ZNF148 TRAM2 CCNT2 ARID4A ASAP2 BMPR2 PFN1P2 ZMYM6 ZNF770 ZNF577 CTBS RGPD6 PCDHB16 PHKB ZNF33A GLG1 CNOT4
FOXJ3 NR3C1 WNK1 MAP9 SGPP1 S100PBP RYBP UBN2 RASSF9 PKN2 RNF103 OFD1 VPS36 CMTR2 ZNF10 CHIC1 BIVM-ERCC5 ZNF117 HCFC2 RTN4RL1 STX7 ABI1 SIPA1L1 SPOPL CEPT1
ZDHHC21 NAALADL2 CFAP97 POLI PABPC4 ZNF415 PLGLB1 SLC66A3 RBPJ ZNF470 FKBP9P1 ANKRD26 MPDZ ADO PLA2G12A MET CFAP44 CDC16 BICD1 TNKS ZNF441 CASD1 RAD50 RABGEF1 UHRF2
RHBDD1 NADK2 RP11-632K20.7 ZBTB14 GTF2A1 FRG1BP UBE3A GPX8 CARF ZNF140 ZFP2 SLC41A2 STRN SUMF1 DCP1B RBM26 RAB11FIP1P1 EEA1 MEX3C ITFG1 HGSNAT PDGFC SLC39A6 MMGT1 ATG14
PPP2R5E ABCA2 ZNF260 ZNF25 ZMYM5 RNF11 DNAAF11 ATMIN RBAK ZNF91 CYB5D1 KRABD4 FGF14 ZFC3H1 CCPG1 RBM41 THNSL1 WIPF2 FBXO25 POLK PTTG1IP CEP126 GLRB ZNF181 NBPF12
USP32P3 TMEM106B ETAA1 RAPGEF2 RIMOC1 ZNF800 PTP4A1 KIAA0232 RP11-295K3.1 RP11-49C9.2 RPRD2 MAP3K2 ZNF449 PPIP5K1 DAB2 IFT70A TCEA1 DLX6 CD109 IQSEC1 ZMYND11 ERV3-1 PGM1 ZNF638 GABPA
ZNF615 KCTD18 AKAP10 SPPL2A POGZ ZNF354C SGCB CREBL2 PTPN21 FKTN CLIC4 TRAPPC11 ARNT CTB-134H23.2 FBXL3 MIA3 TOR1AIP1 FHL2 BBS2 ATOSA RTN3 PRKAR1A MON2 IFNAR1 MIA2
OSMR CXXC5 IDS TMCC1 MKLN1 ZNF404 PIK3CA DNAJB14 DCAF17 TMEM254 DRC11 TCTN1 ATF2 SLC14A1 GALC MEF2A LMBRD2 TTC3 ZNF12 NHS SLC38A2 NBR1 ZSCAN18 ADAM10 PSD3

Transcription factor: ZNF883 (zinc finger protein 883)
